# Genes with Mutations Associated with Osteopetrosis

Organism: Homo sapiens
Source: Enrichr library Elsevier Pathway Collection
Set type: genes taking part in a curated pathway
Resource: http://www.transgene.ru/disease-pathways/

Genes (12):
CA2, CLCN7, CTSK, FERMT3, IKBKG, ITGB3, LRP5, OSTM1, PLEKHM1, TCIRG1, TNFRSF11A, TNFSF11
